Organism: Mus musculus
Source: miEAA, miRTarBase mature

microRNAs (17):
mmu-miR-297a-5p, mmu-miR-297c-5p, mmu-miR-669m-3p, mmu-miR-466a-5p, mmu-miR-466e-5p, mmu-miR-466d-3p, mmu-miR-466p-5p, mmu-miR-466a-3p, mmu-miR-34b-3p, mmu-miR-297b-5p, mmu-miR-466n-3p, mmu-miR-1198-5p, mmu-miR-466e-3p, mmu-miR-297b-3p, mmu-miR-511-3p, mmu-miR-1187, mmu-miR-467g

microRNA set: Tsc22d3
